GO term: 4-chlorobiphenyl metabolic process
Species: Rattus norvegicus
Database: Gene Ontology annotations
Description: The chemical reactions and pathways involving 4-chlorobiphenyl, a member of the polychlorinated biphenyl (PCB) group of compounds, a very stable group of synthetic organic compounds composed of a biphenyl nucleus with 1-10 chlorine substituents. 4-chlorobiphenyl has been used as a model substrate to investigate PCB degradation.
Identifier: GO:0018880
Synonyms: 4-chlorobiphenyl metabolism
Parent terms: is a halogenated hydrocarbon metabolic process; is a benzene-containing compound metabolic process
Aspect: biological process
Evidence codes: IDA direct assay

Genes annotated directly (1):
- Ugt1a6a (UDP glucuronosyltransferase family 1 member A6a): involved in, IDA PMID:16006569
